Organism: Mus musculus
Source: miEAA, miRTarBase mature

microRNAs (3):
- mmu-miR-17-5p
- mmu-miR-19b-3p
- mmu-miR-301b-3p

microRNA set: Ezh1
